# intracellular signal transduction

Organism: Homo sapiens
Source: Gene Ontology annotations
Aspect: biological process
Further genes annotated only to more specific terms: 1129
Evidence codes: IBA biological aspect of ancestor; IDA direct assay; IEA electronic annotation; IGI genetic interaction; IMP mutant phenotype; ISS sequence or structural similarity; NAS non-traceable author statement; TAS traceable author statement

The process in which a signal is passed on to downstream components within the cell, which become activated themselves to further propagate the signal and finally trigger a change in the function or state of the cell.

Genes annotated directly (210):
- ABL1: involved in, IDA PMID:11121037; IDA PMID:9144171; IEA
- ACKR2: involved in, TAS PMID:9364936
- ACOT11: involved in, NAS PMID:11696000
- ADRA1A: involved in, TAS PMID:10671514
- ADRA1B (adrenoceptor alpha 1B): involved in, TAS PMID:10820200
- AGER: involved in, IDA PMID:10391939
- AKAP11: involved in, TAS PMID:10209101
- AKAP7: involved in, TAS PMID:10613906
- AKT1: acts upstream of or within, IDA PMID:14749367 | involved in, IBA
- ANP32A: involved in, TAS PMID:8192856
- APBB2 (amyloid beta precursor protein binding family B member 2): involved in, NAS PMID:8855266
- ARFGEF2: acts upstream of or within, IDA PMID:12571360
- AVP: involved in, IDA PMID:18402937; IBA
- AZU1: involved in, IMP (occurs in corneal epithelial cell) PMID:24008408
- BLK (BLK proto-oncogene, Src family tyrosine kinase): involved in, TAS PMID:2404338; IEA
- BLNK: involved in, IDA (part of B cell receptor signaling pathway) PMID:11606584; IDA PMID:9341187; IBA
- BTK (Bruton tyrosine kinase): involved in, IDA (has input PLCG2) PMID:11606584; TAS PMID:11913944; IGI with PLCG2 (occurs in platelet) PMID:14656219; IDA (part of B cell receptor signaling pathway) PMID:15509800; 1 more
- CAB39: involved in, TAS (has input STK39) PMID:21423148
- CAMK1: involved in, IDA PMID:11114197; IMP (has input GCM1) PMID:23867755
- CAPS: involved in, TAS PMID:2540953
- CARHSP1: involved in, TAS PMID:9712905
- CD200R1 (CD200 receptor 1): involved in, TAS PMID:12072366
- CD209: involved in, NAS PMID:11337487
- CD300A (CD300a molecule): involved in, IDA (occurs in mast cell) PMID:16339535
- CD80: involved in, NAS PMID:9915850
- CILK1: involved in, IDA PMID:10699974; IBA
- CISH: involved in, NAS PMID:10902923; IEA
- CLEC4M: involved in, NAS PMID:11337487
- CNKSR2: acts upstream of or within, IDA PMID:14597674
- CORO2A: involved in, TAS PMID:8985118
- CRKL: involved in, TAS PMID:8361759; IEA
- CSPG4: involved in, IDA PMID:10587647
- CXCL1: involved in, TAS PMID:9551928
- CXCL8: involved in, IDA PMID:10734056
- DAB2IP: involved in, IMP PMID:20080667
- DAPK1: involved in, IDA PMID:10629061; IBA; IEA
- DAPK2: involved in, IDA PMID:10376525; IBA
- DAPK3: involved in, IDA PMID:10356987; IBA; IEA
- DDIT3: involved in, IMP (has input JUN) PMID:18534616
- DDX3X (DEAD-box helicase 3 X-linked): involved in, IDA PMID:18636090
- DEDD2: involved in, NAS PMID:11741985
- DGKA: involved in, TAS PMID:2175712; IBA
- DGKK: involved in, IDA PMID:16210324; IBA
- DLC1: involved in, IDA PMID:17292327
- DLG5: involved in, NAS PMID:12353226
- DRD2: involved in, IDA PMID:1331329
- DUSP22: involved in, IDA (part of negative regulation of cell migration) PMID:20018849
- EFS: involved in, TAS PMID:9349509
- ERBB2: involved in, IDA PMID:19372587
- FER: involved in, TAS PMID:2209086
- FKBP8 (FKBP prolyl isomerase 8): involved in, TAS PMID:10197430
- FLCN: involved in, IDA PMID:21209915
- FYN: involved in, IMP (has input PLCG2) PMID:11606584; TAS PMID:1361685; ISS (occurs in cerebral cortex neuron; part of response to amyloid-beta; has input FYN); IEA
- GAB1: involved in, TAS (occurs in endothelial cell of umbilical vein; causally upstream of vasodilation) PMID:26706435
- GPRC5B (G protein-coupled receptor class C group 5 member B): involved in, ISS (occurs in white adipose tissue); IEA
- GRIP1: involved in, NAS PMID:10197531
- GSK3B (glycogen synthase kinase 3 beta): acts upstream of or within, IDA PMID:14749367 | involved in, TAS (has input CTNNB1) PMID:26049140
- HASPIN: involved in, IDA PMID:11228240; IBA
- HCK: involved in, IMP PMID:11904303; IEA
- HCLS1 (hematopoietic cell-specific Lyn substrate 1): involved in, TAS PMID:8978766
- HMGA2: involved in, IDA PMID:16061642; IBA
- HMOX1: involved in, TAS PMID:17652371
- HSPB1: involved in, IMP (part of positive regulation of endothelial cell chemotaxis; part of positive regulation of blood vessel endothelial cell migration; occurs in endothelial cell of umbilical vein; part of positive regulation of angiogenesis) PMID:18440775
- HTRA2: involved in, IDA (has input GSK3B; part of mitochondrion organization) PMID:25118933
- IFT122: involved in, ISS (part of negative regulation of smoothened signaling pathway)
- IGBP1: involved in, IMP PMID:17438131
- ITGB1BP1: involved in, TAS PMID:9813144
- JAK1: involved in, TAS PMID:8232552; IEA; IBA
- JAK2 (Janus kinase 2): involved in, TAS PMID:9590174; IEA; ISS; IBA
- JAK3: involved in, IEA; ISS; IBA
- LAT: involved in, IDA PMID:12646565
- LAT2: involved in, IGI PMID:14722116
- LATS2: involved in, IDA PMID:10871863
- LAX1: involved in, IDA PMID:12359715; IBA
- LCK: involved in, IMP (has input PLCG2) PMID:11606584; IEA
- LRRK2: involved in, ISS (occurs in cerebral cortex neuron); IBA; IEA
- MAGI3: involved in, NAS PMID:10748157
- MAP3K12: involved in, TAS PMID:7983011; IEA
- MAP3K2: involved in, IDA PMID:14515274; IEA
- MAP3K3: acts upstream of or within, IDA PMID:15001576 | involved in, IEA
- MAP4K2: involved in, IDA PMID:11784851; IBA; IEA
- MAP4K3: involved in, IDA PMID:9275185; IBA; IEA
- MAP4K4: involved in, IDA PMID:9890973; IEA
- MAP4K5 (mitogen-activated protein kinase kinase kinase kinase 5): involved in, IDA PMID:9038372; IBA; IEA
- MAPK14: involved in, IDA PMID:10838079; IBA
- MARK1: involved in, IDA PMID:14976552; IBA
- MARK2: involved in, IDA PMID:14976552; IBA
- MAVS: involved in, IDA PMID:16127453
- MC1R: involved in, IEA; ISS PMID:18292087
- MDK: involved in, IDA PMID:18469519
- MFHAS1: involved in, IMP PMID:28609714; IBA
- MKNK1 (MAPK interacting serine/threonine kinase 1): involved in, IDA PMID:17130135; IDA PMID:9155018; IBA
- MKNK2: involved in, IDA PMID:11463832; IBA; IEA
- MTCP1: involved in, IDA PMID:10983986; IBA
- MVP: involved in, IDA (has input SRC) PMID:16441665
- MYADM: involved in, IMP PMID:23264465
- NCKAP1L (NCK associated protein 1 like): involved in, IMP PMID:16417406
- NEK11: involved in, IDA PMID:15161910
- NFAM1: involved in, IDA PMID:12615919
- NFATC1: acts upstream of or within, IDA PMID:14749367
- NLK: involved in, ISS; IBA; IEA
- NOD1: involved in, IDA PMID:15653568; IBA
- NOD2: involved in, IDA PMID:15653568; IBA
- NOTCH2: involved in, IDA PMID:18469519
- NOX4: involved in, IEA; ISS (occurs in cardiac muscle cell; has input FYN; part of response to oxidative stress) PMID:27525436
- NUDT4: involved in, NAS PMID:10777568
- NWD1: involved in, IMP PMID:24681825
- OXSR1: involved in, IDA PMID:14707132; TAS (has input SLC12A6) PMID:18843116; IBA
- PAG1: involved in, IDA PMID:10790433; IEA; IBA
- PAGE4: involved in, IDA PMID:30658679
- PAK2 (p21 (RAC1) activated kinase 2): involved in, IDA PMID:11121037; IBA
- PATJ: involved in, NAS PMID:9280290
- PDCD10: involved in, IMP PMID:22291017
- PDGFB: involved in, IMP (occurs in corneal epithelial cell) PMID:24008408
- PDPK1: acts upstream of or within, IDA PMID:14749367 | involved in, IBA
- PINK1: involved in, IDA PMID:14607334; IEA
- PLA2G1B: involved in, ISS PMID:15528384
- PLA2G4C: involved in, NAS PMID:10085124
- PLCE1: involved in, IDA PMID:11022047; IEA
- PLCG2 (phospholipase C gamma 2): involved in, IDA (part of B cell receptor signaling pathway) PMID:11606584; IDA (occurs in platelet) PMID:14656219; IMP (occurs in mature microglial cell; part of cellular response to lipid) PMID:32514138; IEA; 3 more
- PLCL1: involved in, TAS PMID:7633416; IEA
- PLXNB1: involved in, NAS PMID:10520995
- PNPLA8: involved in, IDA PMID:15695510
- PPM1F: involved in, IDA PMID:11559703; IEA
- PPP1R17: involved in, NAS PMID:10051666
- PPP2CA: involved in, NAS PMID:11007961
- PPP2R1A: involved in, NAS PMID:11007961
- PRKAG2: involved in, IMP PMID:15877279
- PRKAG3: involved in, TAS PMID:10698692
- PRKAR1A (protein kinase cAMP-dependent type I regulatory subunit alpha): involved in, TAS PMID:1889088
- PRKAR2A: involved in, TAS PMID:2540040
- PRKAR2B: involved in, TAS PMID:2851102
- PRKCQ: involved in, NAS PMID:7686153; IBA
- PRKCSH: involved in, NAS PMID:2793184; NAS PMID:9043864
- PRKD1: involved in, IMP (occurs in endothelial cell of umbilical vein) PMID:18059339; IMP (part of positive regulation of endothelial cell chemotaxis; part of positive regulation of blood vessel endothelial cell migration; occurs in endothelial cell of umbilical vein; part of positive regulation of angiogenesis; part of cellular response to vascular endothelial growth factor stimulus) PMID:18440775; IBA; IEA
- PRKD2: involved in, IMP (occurs in endothelial cell of umbilical vein) PMID:18059339; IMP (part of positive regulation of endothelial cell chemotaxis; part of positive regulation of blood vessel endothelial cell migration; occurs in endothelial cell of umbilical vein; part of positive regulation of angiogenesis; part of cellular response to vascular endothelial growth factor stimulus) PMID:18440775; IBA
- PRKG2 (protein kinase cGMP-dependent 2): involved in, IMP PMID:33106379
- PRNP: involved in, IDA (occurs in cerebral cortex neuron; part of response to amyloid-beta; has input FYN) PMID:22820466; IEA
- PSEN1 (presenilin 1): involved in, IMP PMID:10508860; IEA
- RAC1: involved in, TAS PMID:9572733
- RAC3: involved in, TAS PMID:9252344
- RALGPS1: involved in, NAS PMID:10747847
- RAPGEF2: involved in, TAS PMID:10608883
- RAPGEF3: involved in, IMP (has input HDAC5; has input GCM1) PMID:23867755; IEA
- RASA1: involved in, NAS PMID:1581965
- RELA: involved in, IDA (causally upstream of positive regulation of interleukin-8 production; causally upstream of positive regulation of interleukin-1 beta production; causally upstream of positive regulation of interleukin-6 production) PMID:27203220
- RHEBL1: involved in, IDA PMID:16328882
- RIN1: involved in, TAS PMID:9144171
- RIPK1: involved in, IMP PMID:21931591; IDA PMID:26020802
- RIPK3: involved in, IDA PMID:21931591; IEA
- RIPK4: involved in, IMP PMID:21931591
- RIT2: involved in, IDA (occurs in neuron) PMID:21957239
- ROCK1: involved in, IMP (occurs in neural cell) PMID:27221467
- RPL10: involved in, IMP PMID:10508860
- RPS6KA2: involved in, TAS PMID:7623830; TAS PMID:8141249; IEA
- RPS6KA4: involved in, IDA PMID:9792677; IEA
- RPS6KA5: involved in, IDA PMID:9687510; IEA
- RRAGA: involved in, IDA PMID:9394008
- RTKN2: involved in, IMP PMID:26124677
- S100A1 (S100 calcium binding protein A1): involved in, NAS PMID:12804600
- SCG2: involved in, IDA PMID:9473216
- SDCBP: involved in, NAS PMID:9391086
- SDCBP2: involved in, NAS PMID:11152476
- SGK1: involved in, IDA PMID:10884438; TAS PMID:20530112; IBA
- SGK2: involved in, IDA PMID:10548550; IBA
- SGK3: involved in, IDA PMID:10548550; IBA
- SH3BP5: acts upstream of or within, IDA PMID:10339589 | involved in, IEA; IBA
- SH3BP5L: involved in, IEA; IBA
- SIK1: involved in, IDA PMID:14976552; IEA; ISS; IBA
- SIK2: involved in, IDA PMID:14976552; IEA; IBA
- SIPA1: involved in, NAS PMID:9346962
- SIRPG: involved in, TAS PMID:9062191
- SMAD4: involved in, IMP PMID:22316667
- SPHK1: involved in, TAS PMID:10947957
- SQSTM1 (sequestosome 1): involved in, TAS PMID:8650207
- SRC: involved in, IMP (has input PLCG2) PMID:11606584; IDA PMID:15248232; IDA (part of positive regulation of vascular permeability; occurs in umbilical artery endothelial cell; part of BMP signaling pathway) PMID:26598555; IMP (has input GAB1; occurs in endothelial cell of umbilical vein; causally upstream of vasodilation) PMID:26706435; 2 more
- SRPK1: involved in, IDA PMID:11509566; IBA; IEA
- SRPK2: involved in, IDA PMID:9472028; IBA; IEA
- STK17A: involved in, IDA PMID:9786912; IBA; IEA
- STK17B: involved in, IDA PMID:9786912; IBA; IEA
- STK26: involved in, IMP PMID:22291017; IBA
- STK3: involved in, IDA PMID:8566796
- STK38 (serine/threonine kinase 38): involved in, IDA PMID:12493777; IBA
- STK38L: involved in, IDA PMID:15067004; IBA
- STK39: involved in, TAS (has input CAB39) PMID:18843116; IBA
- STK4: involved in, IDA PMID:8566796
- STMN1: involved in, TAS PMID:2917975
- STYXL1: involved in, TAS PMID:9757831
- SYK: involved in, IDA (has input PLCG2) PMID:11606584; IDA (has input PLCG1) PMID:11606584; IMP (has input BLNK) PMID:11606584; IGI with PLCG2 (occurs in platelet) PMID:14656219; 4 more
- SYT14P1: involved in, IMP (occurs in melanocyte) PMID:23999003
- TCL1A: involved in, IDA PMID:10983986; IBA
- TCL1B: involved in, IDA PMID:10983986; IBA
- TEC: involved in, TAS PMID:7934162; IEA
- TERF2IP: involved in, IMP (has input HDAC5; has input GCM1) PMID:23867755
- TFRC: involved in, IMP PMID:26214738
- TGFA: involved in, TAS PMID:10861448
- TGFBR3: involved in, IMP PMID:14557487
- TNIK: involved in, IDA PMID:10521462; IEA
- TP53TG5: involved in, NAS PMID:10719363
- TRAF3IP2: involved in, NAS PMID:10962033
- TREM1: involved in, TAS PMID:10799849
- TYK2: involved in, IEA; IBA
- TYROBP: involved in, TAS PMID:9490415
- WARS1: involved in, IDA PMID:22504299
- WNK1: involved in, IDA PMID:10660600; TAS (has input STK39; has input OXSR1) PMID:18843116; IBA
- WNT11: involved in, IMP PMID:20103596
- YWHAE: involved in, TAS PMID:7644510
- ZAP70 (zeta chain of T cell receptor associated protein kinase 70): involved in, NAS PMID:1423621; IEA
- ZBTB33: involved in, TAS PMID:10207085
- ZDHHC6: involved in, IDA PMID:25368151; IMP PMID:26214738

Genes annotated directly: involved in, IEA (153):
ABR ADCY1 ADCY10 ADCY2 ADCY3 ADCY4 ADCY5 ADCY6 ADCY7 ADCY8 ADCY9 ARHGEF12 ARHGEF3 ARHGEF4 ARHGEF5 ARHGEF7 ASB1 ASB10 ASB11 ASB13 ASB14 ASB15 ASB16 ASB17 ASB18
ASB2 ASB3 ASB4 ASB5 ASB6 ASB7 ASB8 ASB9 BCR BID BMX CASP3 CSK DCDC1 DCDC2 DCDC2B DCDC2C DCLK1 DCLK2 DCX DEPDC1 DEPDC1B DEPDC4 DEPDC5 DEPDC7
DEPTOR DMRT1 DNMBP DUSP1 DVL1 DVL1P1 DVL2 DVL3 ECT2 EDN1 FLOT1 FMN2 GPR155 GUCY1A1 GUCY1A2 GUCY1B1 GUCY1B2 GUCY2C GUCY2D GUCY2F IGFBP5 ITK ITSN1 KCTD9 LEP
LOC107987545 LYN MAP3K13 MAP3K19 MAP3K20 MCF2 MCF2L MINK1 MYO9A MYO9B NET1 NEURL2 NPR1 NPR2 PIKFYVE PLCB1 PLCB2 PLCB3 PLCB4 PLCD1 PLCD3 PLCD4 PLCG1 PLCH1 PLCH2
PLCL2 PLCZ1 PLD1 PLD2 PLEK PLEK2 PREX1 PREX2 PSEN2 RAB40A RAB40AL RAB40B RAB40C RAPGEF4 RASA2 RASA3 RASA4 RASA4B RASAL1 RASGRF1 RGS11 RGS6 RGS7 RGS9 RNF7
RP1 RP1L1 RPS6KA1 RPS6KA3 RPS6KA6 SHC1 SHC2 SHC3 SHC4 SMPD2 SOCS1 SOCS2 SOCS3 SOCS4 SOCS5 SOCS6 SOCS7 SPSB2 SPSB4 TIAM1 TIAM2 TLR3 VAV1 VAV2 VAV3
WFS1 WSB1 WSB2

Genes annotated directly: involved in, IBA (106):
AKT2, AKT3, APBB1IP, CAMK4, CAMKK1, DGKB, DGKD, DGKE, DGKG, DGKH, DGKI, DGKQ, DGKZ, ERBIN, GMIP, GRB10, GRB14, GRB7, HMGA1, HUNK, IRAK1, IRAK2, IRAK3, IRAK4, LCP2,
LRR1, LRRC18, LRRC2, LRRC28, LRRC30, LRRC39, LRRC40, LRRC58, LRRC59, LRRC63, LRRC69, MAK, MAPK1, MAPK11, MAPK12, MAPK13, MAPK15, MAPK3, MAPK4, MAPK6, MAPK7, MAPKAPK2, MAPKAPK3, MARK3, MARK4,
MAST2, MAST3, MAST4, MASTL, MOK, NEK4, NIM1K, NRBP1, NRBP2, NRG1, NRG2, NRG3, OXT, PAK1, PAK3, PAK4, PAK5, PAK6, PASK, PDPK2P, PHLPP1, PHLPP2, PIDD1, PKN1, PKN2,
PKN3, PPP1R1A, PPP1R1B, PPP1R1C, PPP1R2, PPP1R2B, PPP1R2C, PPP1R2P1, PRKCB, PRKCE, PRKCG, PRKCH, PRKCI, PRKCZ, PRKD3, RAPH1, SH2B1, SH2B3, SH2D6, SHOC2, SIK3, SLK, SRPK3, STK10, STK24,
STK25, STK32A, STK32B, STK32C, TLK1, TLK2

Genes annotated directly: involved in, IBA; IEA (5):
PRKCD, SH2B2, MAP4K1, PRKCA, CLNK

Genes annotated directly: involved in, ISS; IBA (4):
WNK3, KALRN, WNK2, MAST1

Genes annotated directly: involved in, ISS; IEA (6):
IMPACT NR4A3 MAP3K4 TMEM106A MYZAP SPHK2

Genes annotated directly: involved in, ISS (4):
- DDIT4 (DNA damage inducible transcript 4)
- SMAD2 (SMAD family member 2)
- TGFBR1 (transforming growth factor beta receptor 1)
- WNK4 (WNK lysine deficient protein kinase 4)

Identifier: GO:0035556
Parent terms: is a signal transduction
Child terms with annotated genes: cell cycle checkpoint signaling (147); ER-nucleus signaling pathway (28); osmosensory signaling pathway (9); intracellular receptor signaling pathway (188); endoplasmic reticulum unfolded protein response (64); stress-activated protein kinase signaling cascade (19); TOR signaling (39); mitochondria-nucleus signaling pathway (1); hippo signaling (22); signal transduction in response to DNA damage (138); phosphatidylinositol-mediated signaling (25); protein kinase C signaling (4); signal transduction by p53 class mediator (72); intrinsic apoptotic signaling pathway (149); hypoxia-inducible factor-1alpha signaling pathway (4); intracellular signaling cassette (714)
